# Conduction system, Heart

Organism: Homo sapiens
Source: singleCellBase
Tissue: Heart

Markers, PMID 32810435 (1):
HCN4

Papers: Intrinsic Endocardial Defects Contribute to Hypoplastic Left Heart Syndrome
